Vatalanib Action Pathway
Mus musculus, SMPDB, Enrichment Map gene sets

Identifier: SMP0000421
Note: members projected from human orthologs

Genes (1):
- Kdr (kinase insert domain protein receptor)
